Organism: Gallus gallus
Source: Gene Ontology annotations
Aspect: molecular function
Evidence codes: IBA biological aspect of ancestor; IEA electronic annotation

Genes annotated directly (1):
- NAPEPLD: enables, IEA; IBA

GO term: N-acylphosphatidylethanolamine-specific phospholipase D activity
Catalysis of the reaction: an N-acyl-1,2-diacyl-sn-glycero-3-phosphoethanolamine (NAPE) + H2O = an N-acylethanolamine (NAE) + a 1,2-diacyl-sn-glycero-3-phosphate + H+.
Identifier: GO:0070290
Synonyms: N-acyl-phosphatidylethanolamine-specific phospholipase D activity; NAPE-specific phospholipase D activity
Parent terms: is a D-type glycerophospholipase activity
